filopodium assembly (GO:0046847)
Mus musculus, miEAA, GO Annotations indirect mature

microRNAs (72):
- mmu-let-7b-5p
- mmu-miR-10a-5p
- mmu-miR-10b-5p
- mmu-miR-1192
- mmu-miR-1195
- mmu-miR-1199-5p
- mmu-miR-122-5p
- mmu-miR-124-3p
- mmu-miR-125b-1-3p
- mmu-miR-129-5p
- mmu-miR-133a-3p
- mmu-miR-136-5p
- mmu-miR-140-5p
- mmu-miR-150-5p
- mmu-miR-15a-5p
- mmu-miR-15b-5p
- mmu-miR-16-5p
- mmu-miR-181a-5p
- mmu-miR-1906
- mmu-miR-1907
- mmu-miR-1912-3p
- mmu-miR-1954
- mmu-miR-195a-5p
- mmu-miR-19b-3p
- mmu-miR-1a-3p
- mmu-miR-223-3p
- mmu-miR-24-3p
- mmu-miR-26a-5p
- mmu-miR-27a-3p
- mmu-miR-27b-3p
- mmu-miR-297a-5p
- mmu-miR-297b-5p
- mmu-miR-297c-5p
- mmu-miR-29b-3p
- mmu-miR-301b-3p
- mmu-miR-3065-5p
- mmu-miR-3074-2-3p
- mmu-miR-3089-5p
- mmu-miR-322-5p
- mmu-miR-329-3p
- mmu-miR-330-5p
- mmu-miR-337-5p
- mmu-miR-339-5p
- mmu-miR-340-5p
- mmu-miR-344f-5p
- mmu-miR-3473c
- mmu-miR-362-3p
- mmu-miR-409-5p
- mmu-miR-425-5p
- mmu-miR-431-5p
- mmu-miR-448-3p
- mmu-miR-466f-3p
- mmu-miR-466i-3p
- mmu-miR-467f
- mmu-miR-495-3p
- mmu-miR-497a-5p
- mmu-miR-5098
- mmu-miR-541-5p
- mmu-miR-546
- mmu-miR-592-5p
- mmu-miR-669e-5p
- mmu-miR-669f-3p
- mmu-miR-669h-3p
- mmu-miR-669i
- mmu-miR-669j
- mmu-miR-669k-3p
- mmu-miR-669n
- mmu-miR-673-5p
- mmu-miR-694
- mmu-miR-706
- mmu-miR-758-3p
- mmu-miR-7b-5p
